Structure: I4 neuron
Species: Caenorhabditis elegans
Database: Alliance of Genome Resources curated wild-type expression
Description: Neuron class of one pharyngeal interneuron.
Identifier: WBbt:0004741
Parent terms: is a pharyngeal interneuron; part of terminal bulb

Genes expressed here (48):
- ceh-100 (Homeobox domain-containing protein): (L4 larva Ce, expression assay) PMID:32814896
- ceh-20 (Homeobox protein ceh-20): (Nematoda Life Stage, in situ reporter) PMID:15750187; (L4 larva Ce, expression assay) PMID:32814896
- ceh-21 (Homeobox protein ceh-21): (L4 larva Ce, in situ reporter) PMID:32814896
- ceh-30 (Homeobox protein ceh-30): (L4 larva Ce, in situ reporter) PMID:32814896
- ceh-34 (Homeobox protein ceh-34): (L4 larva Ce, in situ reporter) PMID:32814896; (Nematoda Life Stage, in situ reporter) PMID:20713707
- ceh-38 (Homeobox protein ceh-38;One cut domain family member): (L4 larva Ce, in situ reporter) PMID:32814896
- ceh-39 (Homeobox protein ceh-39): (L4 larva Ce, in situ reporter) PMID:32814896
- ceh-41 (Homeobox domain-containing protein): (L4 larva Ce, in situ reporter) PMID:32814896
- ceh-44 (Homeobox protein cut-like ceh-44): (L4 larva Ce, expression assay) PMID:32814896
- ceh-48 (One cut domain family member): (L4 larva Ce, in situ reporter) PMID:32814896
- ceh-58 (Homeobox domain-containing protein): (L4 larva Ce, expression assay) PMID:32814896
- ceh-74 (Homeobox domain-containing protein): (L4 larva Ce, in situ reporter) PMID:32814896
- ceh-82 (Homeobox domain-containing protein): (L4 larva Ce, in situ reporter) PMID:32814896
- ceh-88 (Homeobox domain-containing protein): (L4 larva Ce, in situ reporter) PMID:32814896
- ceh-89 (Homeodomain-only protein): (L4 larva Ce, expression assay) PMID:32814896
- che-3 (Cytoplasmic dynein 2 heavy chain 1): (Nematoda Life Stage, in situ reporter) PMID:10790327
- cysl-1 (Cysteine synthase 1): (Nematoda Life Stage, in situ reporter) PMID:22405203
- eat-20 (Abnormal pharyngeal pumping eat-20): (Nematoda Life Stage, in situ reporter) PMID:10655217
- eat-4 (Major facilitator superfamily (MFS) profile domain-containing protein;putative vesicular glutamate transporter eat-4): (Nematoda Life Stage, in situ reporter) PMID:28238659
- exc-7 (RRM domain-containing protein): (newly molted young adult hermaphrodite Ce, expression assay) PMID:32550450
- flp-5 (GAKFIRF-amide): (Nematoda Life Stage, in situ reporter) PMID:10612695; (Nematoda Life Stage, in situ reporter) PMID:15236235; 1 more
- gpla-1 (Bursicon): (Nematoda Life Stage, expression assay) PMID:35324425
- gur-3 (Gustatory receptor family protein 3): (Nematoda Life Stage, in situ reporter) PMID:25640076
- hlh-1 (Myoblast determination protein 1 homolog): (Nematoda Life Stage, in situ reporter) PMID:28238659
- hlh-2 (Helix-loop-helix protein hlh-2): (Nematoda Life Stage, in situ reporter) PMID:28238659
- hlh-3 (Helix-loop-helix protein 3): (Nematoda Life Stage, in situ reporter) PMID:28238659
- lim-7 (LIM/homeobox protein lim-7): (L4 larva Ce, in situ reporter) PMID:32814896
- lin-41 (Protein lin-41): (Nematoda Life Stage, expression assay) PMID:35622497
- mir-234 (ncRNA): (fully-elongated embryo Ce, in situ reporter) PMID:31200102; (larva Ce, in situ reporter) PMID:31200102; 2 more
- nlp-13 (Neuropeptide-Like Protein): (Nematoda Life Stage, in situ reporter) PMID:11717458
- nlp-3 (Neuropeptide-Like Protein): (Nematoda Life Stage, in situ reporter) PMID:11717458
- pezo-1 (Piezo-type mechanosensitive ion channel component 1): (Nematoda Life Stage, in situ reporter) PMID:35100363
- pha-2 (Homeobox protein HEX homolog pha-2): (Nematoda Life Stage, in situ reporter) PMID:15282157; (L4 larva Ce, in situ reporter) PMID:32814896
- pnc-1 (nicotinamidase): (Nematoda Life Stage, in situ reporter) PMID:24753121
- prdx-2 (Peroxiredoxin prdx-2): (Nematoda Life Stage, in situ reporter) PMID:15099742; (Nematoda Life Stage, in situ reporter) PMID:25640076
- ric-19 (Resistance to inhibitors of cholinesterase protein 19): (Nematoda Life Stage, in situ reporter) PMID:11029035
- rig-3 (Neuronal immunoglobulin domain-containing protein rig-3): (Nematoda Life Stage, in situ reporter) PMID:19341471
- rig-6 (Contactin rig-6): (Nematoda Life Stage, in situ reporter) PMID:23123963
- ser-7 (G-protein coupled receptors family 1 profile domain-containing protein): (Nematoda Life Stage, in situ reporter) PMID:16204223
- sng-1 (Synaptogyrin homolog 1): (Nematoda Life Stage, in situ reporter) PMID:21689733
- spp-12 (Saposin B-type domain-containing protein): (Nematoda Life Stage, in situ reporter) PMID:35324425
- srab-4 (Serpentine Receptor, class AB (Class A-like)): (Nematoda Life Stage, in situ reporter) PMID:15618405
- srsx-30 (G-protein coupled receptors family 1 profile domain-containing protein): (Nematoda Life Stage, in situ reporter) PMID:29293491
- unc-129 (BMP-like protein unc-129): (Nematoda Life Stage, in situ reporter) PMID:9685266
- unc-47 (Vesicular GABA transporter): (Nematoda Life Stage, in situ reporter) PMID:27740909
- unc-62 (Homeobox protein unc-62): (L4 larva Ce, in situ reporter) PMID:32814896
- unc-7 (Innexin;Innexin unc-7): (Nematoda Life Stage, in situ reporter) PMID:26156999
- zag-1 (Zinc finger E-box-binding homeobox protein zag-1): (L4 larva Ce, in situ reporter) PMID:32814896
